Organism: Homo sapiens
Source: GenCC gene-disease validity submissions

Genes (1):
- PARN (poly(A)-specific ribonuclease): moderate (autosomal dominant, Ambry Genetics); definitive (semidominant, ClinGen) PMID:25848748 PMID:25893599; strong (autosomal dominant, Labcorp Genetics (formerly Invitae)) PMID:25848748; strong (semidominant, PanelApp Australia) PMID:25848748 PMID:25893599

Disease: pulmonary fibrosis and/or bone marrow failure, Telomere-related, 4
Identifier: MONDO:0014612
